Gene list: hsa-miR-3651
Species: Homo sapiens
Database: Harmonizome dataset TargetScan Predicted Conserved microRNA Targets
Link: http://www.targetscan.org/cgi-bin/targetscan/vert_70/targetscan.cgi?mirg=hsa-miR-3651
Set type: microRNA
Association: target gene-microRNA associations predicted using conserved miRNA seed sequences
Measurement: association by computational motif search

Genes (65):
FRMD3 ITSN2 ZNF200 CCP110 YLPM1 C6orf120 KRAS DESI2 CHURC1-FNTB KLHL15 FNTB USP6 VGLL3 TSC22D2 SEC23IP SEC63 ST3GAL4 ANKRD33B SLC7A11 NMNAT2 RIMKLB DIPK1A DOK4 GK5 DCAF10
DCX LYN ATF7IP2 CBFA2T2 UBR2 PPARA SAMD4A SMAD3 IKZF2 NBEA ATRN FBXO34 ZFHX4 NUP58 GNRHR PRICKLE1 PIM3 DNM1L SCN3B FXR1 SF3B3 CACNA1B FLRT2 PTP4A1 PRKCA
ZDHHC20 RD3 SBK1 EXTL1 ZNF704 DHDDS PCDH7 USP13 ANKH TNRC6B CELF2 LMOD1 ZDHHC9 ANK3 NIBAN1
